Organism: Mus musculus (genes given as human orthologs)
Source: Harmonizome dataset MPO Gene-Phenotype Associations
Set type: phenotype
Association: gene-phenotype associations from phenotyping studies of knockout mice
Measurement: association by various assays depending on phenotype

Genes (23):
ABL2, CAPN3, CFTR, CTTN, CYP17A1, FANCM, FOS, GEM, HSPD1, KRT19, MAPK1, NAT1, ODF2, PCSK1, PCSK4, PPP1R3B, RLIM, SHB, SUPV3L1, TBXT, VAV1, XIST, ZEB1

Set: transmission ratio distortion
the frequency that an allele or haplotype in the offspring of an organism deviates from expected Mendelian ratios (Mammalian Phenotype Ontology, MP_0004179)
Link: http://www.informatics.jax.org/searches/Phat.cgi?id=MP:0004179
